microRNA set: Myotonic dystrophy type 1
Species: Homo sapiens
Database: miEAA, MNDR precursor

microRNAs (124):
- hsa-let-7a-1
- hsa-let-7a-2
- hsa-let-7a-3
- hsa-let-7f-1
- hsa-let-7f-2
- hsa-mir-101-1
- hsa-mir-101-2
- hsa-mir-103b-1
- hsa-mir-103b-2
- hsa-mir-105-1
- hsa-mir-105-2
- hsa-mir-1233-1
- hsa-mir-1233-2
- hsa-mir-124-1
- hsa-mir-124-2
- hsa-mir-124-3
- hsa-mir-128-1
- hsa-mir-128-2
- hsa-mir-1285-1
- hsa-mir-1285-2
- hsa-mir-129-1
- hsa-mir-129-2
- hsa-mir-1302-1
- hsa-mir-1302-2
- hsa-mir-1302-3
- hsa-mir-1302-4
- hsa-mir-1302-5
- hsa-mir-1302-6
- hsa-mir-1302-7
- hsa-mir-1302-8
- hsa-mir-133a-1
- hsa-mir-133a-2
- hsa-mir-135a-1
- hsa-mir-135a-2
- hsa-mir-138-1
- hsa-mir-138-2
- hsa-mir-153-1
- hsa-mir-153-2
- hsa-mir-16-1
- hsa-mir-16-2
- hsa-mir-181a-1
- hsa-mir-181a-2
- hsa-mir-181b-1
- hsa-mir-181b-2
- hsa-mir-194-1
- hsa-mir-194-2
- hsa-mir-196a-1
- hsa-mir-196a-2
- hsa-mir-199a-1
- hsa-mir-199a-2
- hsa-mir-19b-1
- hsa-mir-19b-2
- hsa-mir-218-1
- hsa-mir-218-2
- hsa-mir-24-1
- hsa-mir-24-2
- hsa-mir-26a-1
- hsa-mir-26a-2
- hsa-mir-30c-1
- hsa-mir-30c-2
- hsa-mir-3130-1
- hsa-mir-3130-2
- hsa-mir-3179-1
- hsa-mir-3179-2
- hsa-mir-3179-3
- hsa-mir-320b-1
- hsa-mir-320b-2
- hsa-mir-320c-1
- hsa-mir-320c-2
- hsa-mir-320d-1
- hsa-mir-320d-2
- hsa-mir-329-1
- hsa-mir-329-2
- hsa-mir-376a-1
- hsa-mir-376a-2
- hsa-mir-378d-1
- hsa-mir-378d-2
- hsa-mir-450a-1
- hsa-mir-450a-2
- hsa-mir-509-1
- hsa-mir-509-2
- hsa-mir-509-3
- hsa-mir-512-1
- hsa-mir-512-2
- hsa-mir-513a-1
- hsa-mir-513a-2
- hsa-mir-514a-1
- hsa-mir-514a-2
- hsa-mir-514a-3
- hsa-mir-515-1
- hsa-mir-515-2
- hsa-mir-516a-1
- hsa-mir-516a-2
- hsa-mir-516b-1
- hsa-mir-516b-2
- hsa-mir-518a-1
- hsa-mir-518a-2
- hsa-mir-519a-1
- hsa-mir-519a-2
- hsa-mir-521-1
- hsa-mir-521-2
- hsa-mir-526a-1
- hsa-mir-526a-2
- hsa-mir-548a-1
- hsa-mir-548a-2
- hsa-mir-548a-3
- hsa-mir-548d-1
- hsa-mir-548d-2
- hsa-mir-550a-1
- hsa-mir-550a-2
- hsa-mir-550a-3
- hsa-mir-550b-1
- hsa-mir-550b-2
- hsa-mir-7-1
- hsa-mir-7-2
- hsa-mir-7-3
- hsa-mir-9-1
- hsa-mir-9-2
- hsa-mir-9-3
- hsa-mir-92a-1
- hsa-mir-92a-2
- hsa-mir-941-1
- hsa-mir-941-3
- hsa-mir-941-4
